Organism: Canis lupus familiaris
Source: Gene Ontology annotations
Aspect: biological process
Evidence codes: IEA electronic annotation; ISS sequence or structural similarity

Genes annotated directly (1):
- PALS1 (protein associated with LIN7 1, MAGUK p55 family member): involved in, IEA; ISS

Genes annotated directly: involved in, IEA (4):
BRINP1, GBA2, MAP2, NOVA2

Further genes annotated to more specific terms (20):
C12orf57, DRAXIN, SPAST, PLXNA1, ZMIZ1, SEMA3E, NFIB, EPHA4, B4GALT5, OGDH, WNT5A, KIFBP, ARHGAP35, RAPGEF2, NRP2, SZT2, LHX8, UQCRQ, NDNF, LHX6

GO term: central nervous system neuron development
The process whose specific outcome is the progression of a neuron whose cell body is located in the central nervous system, from initial commitment of the cell to a neuronal fate, to the fully functional differentiated neuron.
Identifier: GO:0021954
Parent terms: is a neuron development; part of central nervous system neuron differentiation
Child terms with annotated genes: forebrain neuron development (10); olfactory bulb interneuron development (1); central nervous system neuron axonogenesis (9)
